IL21R-AS1 (Homo sapiens): relations recorded in curated interaction databases

IL21R-AS1 interacts with RIGI (BioGRID) [PMID 32513696].